# papillary thyroid carcinoma

Organism: Saccharomyces cerevisiae S288C
Source: Alliance of Genome Resources disease annotations
Evidence codes: IEA electronic annotation; ISS sequence or structural similarity

A differentiated thyroid gland carcinoma that is characterized by the small mushroom shape of the tumor which has a stem attached to the epithelial layer and arises from the follicular cells of the thyroid gland.

Associated genes (14):
- BDF1 (chromatin-binding protein BDF1): marker via orthology, IEA based on BRD4 (Hsa)
- BDF2 (Bdf2p): marker via orthology, IEA based on BRD4 (Hsa)
- CTA1 (catalase A): marker via orthology, IEA based on CAT (Hsa)
- CTT1 (catalase T): marker via orthology, IEA based on CAT (Hsa)
- DIA3 (putative acid phosphatase DIA3): implicated via orthology, IEA based on MINPP1 (Hsa)
- DIP2 (snoRNA-binding rRNA-processing protein DIP2): implicated via orthology, IEA based on WDR3 (Hsa)
- FKH1 (forkhead family transcription factor FKH1): implicated via orthology, IEA based on FOXE1 (Hsa)
- PHO11 (acid phosphatase PHO11): implicated via orthology, IEA based on MINPP1 (Hsa)
- PHO12 (acid phosphatase PHO12): implicated via orthology, IEA based on MINPP1 (Hsa)
- PHO3 (acid phosphatase PHO3): implicated via orthology, IEA based on MINPP1 (Hsa)
- PHO5 (acid phosphatase PHO5): implicated via orthology, IEA based on MINPP1 (Hsa)
- RRS1 (ribosome biogenesis protein RRS1): implicated, ISS based on RRS1 (Hsa) PMID:29449788
- TEL1 (DNA-binding protein kinase TEL1): implicated via orthology, IEA based on ATM (Hsa)
- TPM1 (tropomyosin TPM1): marker via orthology, IEA based on TPM3 (Hsa)

Identifier: DOID:3969
Synonyms: familial nonmedullary thyroid cancer; nonmedullary thyroid carcinoma; NONMEDULLARY THYROID CARCINOMA, PAPILLARY; PACT; papillary carcinoma of the thyroid gland; papillary carcinoma of thyroid
Parent terms: is a differentiated high-grade thyroid carcinoma; is a papillary adenocarcinoma
